Organism: Candida tropicalis MYA-3404
Source: Gene Ontology annotations
Aspect: molecular function
Evidence codes: IEA electronic annotation

Genes annotated directly: enables, IEA (422):
ELF1, CTRG_01146, CTRG_01910, TOP2, RAD57, PTK2, CHK1, CTRG_03001, MYO5, ROA1, CTRG_02526, MODF, SEN1, CTRG_00195, ENA2, CTRG_01117, DUR1,2, MPH1, CTRG_00651, ADK1, CTRG_02428, ATP1, CDC60, CDC5, SAM2,
FRS2, SMC4, DBP3, CCT2, CTRG_04696, CRP1, CTRG_00903, UBA1, SCH9, PFK26, RNR3, PRR2, AFG3, CTRG_04213, CTRG_00496, CTRG_05022, CTRG_05023, CAK1, CTRG_04253, PEX6, CRK1, TPK1, KIP1, MKC1, CTRG_03581,
PEX1, CDR4, CTRG_01283, SNF2, RNR1, CTRG_02138, MPS1, CTRG_02913, CTRG_03805, ADE5,7, CTRG_03731, CTRG_00839, DLH1, CEK2, PYC2, DAK2, CTRG_00760, HST7, ATM1, CTRG_04272, FUN31, RAD50, CTRG_00431, CTRG_04016, PCK1,
CTRG_01703, RAD16, CTF18, CHR1, HMI1, ADE2, MET14, MDL2, CDC28, SPB4, CTRG_04676, RIM15, CDR2, CEF3, GCN2, PXA1, RFC1, MES1, CTRG_06121, RLI1, NIK1, SGS1, SMC2, PMA1, PRS,
CTRG_03101, CTRG_02886, VMA2, PAN3, CCC2, CPA2, CKA2, CTRG_01134, YAK1, CST20, CDC47, KIP4, DED1, CTRG_00022, CTRG_06082, SNF1, DBP5, CTRG_00753, MSS116, SWR1, CTRG_01205, DBP2, CTRG_02916, CTRG_05758, DBF2,
BMS1, CCT3, DPS1-1, HOG1, CTRG_02798, ERG8, CKA1, CTRG_03526, CTRG_03664, CTRG_01598, THR1, BCK1, HRR25, TFP1, DUN1, CTRG_02807, SUV3, MSM1, CTRG_04991, CTRG_02355, CTRG_04535, CTRG_02653, CTRG_05159, CTRG_00387, CTRG_01244,
AFG1, CTRG_04609, CTRG_02609, CTRG_00430, CTRG_04792, CTRG_02970, MSW1, KAR3, TIF, TPK2, CTRG_04811, CTRG_05043, CTRG_04262, KIN3, PKH3, HSP90, RVB2, CTRG_01591, CTRG_05498, YCK2, CTRG_01819, NPR1, HST6, CTRG_03994, CCT8,
CTRG_00856, DBP8, CTRG_04564, CTRG_02670, CTRG_00493, GCN20, CTRG_01951, MYO2, HXK2, PMC1, LIG4, CTRG_01104, CTRG_05883, CSK1, CLA4, CTRG_04156, GLK1, AKL1, CTRG_01589, HCA4, RPT6, CTRG_03097, ATP2, CTRG_00286, RAD54,
CTRG_04178, CTRG_05504, CTRG_00522, CMK2, CTRG_00802, MLH1, CTRG_01003, CTRG_02323, SES1, KIC1, STE11, URK1, CTRG_01745, RDH54, PKC1, MKK2, CTRG_04481, FRS1, CTRG_03034, TCP1, CTRG_04449, CTRG_04604, ADE1, NAM7, CTRG_05135,
RPT2, CTRG_03949, CTRG_03773, CTRG_04174, SPO11, RFC2, ALA1, CTRG_04113, DED81, CTRG_02345, URA2, CTRG_03673, CEK1, GIN4, ORC1, CTRG_02606, CTRG_03421, LIG1, CTRG_04637, CTRG_02770, ATG1, HAS1, RPT1, CTRG_01105, CTRG_02620,
CTRG_03126, CTRG_04865, KIP3, YOR1, SUB2, DHH1, GUA1, CTRG_02156, CTRG_05853, CTRG_00789, PXA2, YTA6, CTRG_03507, CTRG_00840, CTRG_03523, FAB1, MSH6, TYS1, PR26, PRP5, YNK1, RIM11, HBR1, HRK1, MCM2,
CTRG_02971, CTRG_03167, CTRG_03316, SMC1, SWE1, MCM6, IPK1, CBK1, FAL1, RAD51, ISW2, CTRG_05269, CTRG_04450, HSP104, CTRG_05626, PDK2, MIS11, MSF1, CTRG_06062, ARO1, URA6, MDN1, RCK2, CTRG_03468, CTRG_03439,
KNS1, IRE1, CDC54, CDC46, KRS1, RAD53, CTRG_03763, CTRG_05125, MLH3, CTRG_03209, CTRG_00121, CTRG_00638, GAL1, CTRG_01564, VAS1, ILS1, SEC18, GRS1, CDC15, CAF16, SHA3, PIF1, MST1, CTRG_03204, CTRG_00657,
PIM1, UBA2, CCT7, RIO2, PRK1, SNQ2, IME2, CTRG_06068, CDC48, RPT5, THS1, RAD3, SSC1, MAK5, GLN4, MVD, CCT5, RFC4, CTRG_02576, CTRG_02179, CTRG_02434, MDL1, SSN3, MYO1, PHO85,
FAD1, CTRG_04092, IPL1, CTRG_02649, RIX7, GSH2, CTRG_04987, RPT4, PMR1, CDC7, ARG1, CTRG_04758, SLN1, DBP7, VPS4, CMK1, ERG12, CTRG_02631, ARP3, CTRG_00076, CTRG_02081, CCT6, ADP1, PMS1, NAM2,
CTRG_01089, GUS1, LSC2, KIP2, ACT1, CTRG_01587, CTRG_01218, KSP1, MSH3, BUB1, CTRG_02406, CTRG_04957, HSP78, CTRG_01702, MSK1, CTRG_00376, CTRG_03844, CTRG_02522, CTRG_00456, CTRG_02993, PRP22, MSI3, KRE30, CTRG_04080, CTRG_00209,
VPS15, CTRG_03190, CTRG_05553, CTRG_02669, APA2, HSL1, SSK2, HXK1, SKI2, WRS1, MSH2, MCM3, CTRG_05680, PBS2, CTRG_03681, SMC3, HSP60, CTRG_02082, CTRG_01908, ACC1, CTRG_01398, KIN2

GO term: ATP binding
Binding to ATP, adenosine 5'-triphosphate, a universally important coenzyme and enzyme regulator.
Identifier: GO:0005524
Synonyms: Mg-ATP binding; MgATP binding
Parent terms: is a adenyl ribonucleotide binding; is a purine ribonucleoside triphosphate binding; is a anion binding
